FUN12
Saccharomyces cerevisiae, YeastEnrichr library PPI Hubs BioGRID 2018

Set type: interaction partners of the named gene

Genes (85):
- UBP3 (mRNA-binding ubiquitin-specific protease UBP3)
- RPL8B (60S ribosomal protein eL8 RPL8B)
- NOP1 (rRNA methyltransferase NOP1)
- RPN10 (proteasome regulatory particle base subunit RPN10)
- TMA108 (Tma108p)
- SCP160 (Scp160p)
- RPL13A (60S ribosomal protein eL13 RPL13A)
- MAG2 (RING-type E3 ubiquitin transferase MAG2)
- LAS1 (rRNA-processing protein LAS1)
- SUI3 (translation initiation factor eIF2 subunit beta)
- HSP104 (chaperone ATPase HSP104)
- RPG1 (translation initiation factor eIF3 core subunit a)
- PDR5 (ATP-binding cassette multidrug transporter PDR5)
- DSN1 (MIND complex subunit DSN1)
- UBC
- CDC13 (telomere-binding protein CDC13)
- BRE5 (Bre5p)
- RPL8A (60S ribosomal protein eL8 RPL8A)
- PUF6 (Puf6p)
- RPL27A (60S ribosomal protein eL27 RPL27A)
- RPB3 (DNA-directed RNA polymerase II core subunit RPB3)
- RPL13B (60S ribosomal protein eL13 RPL13B)
- RPS4A (40S ribosomal protein eS4 RPS4A)
- RPL30 (60S ribosomal protein eL30 RPL30)
- NAB2 (mRNA-binding protein NAB2)
- RPP0 (60S ribosomal protein uL10 RPP0)
- RPL10 (60S ribosomal protein uL16 RPL10)
- DHH1 (DExD/H-box ATP-dependent RNA helicase DHH1)
- SGN1 (Sgn1p)
- RPL7A (60S ribosomal protein uL30 RPL7A)
- CIC1 (Cic1p)
- ARB1 (ATP-binding cassette family ATPase ARB1)
- AEP3 (Aep3p)
- TMA46 (translation machinery-associated protein TMA46)
- PRT1 (translation initiation factor eIF3 core subunit b)
- RPL3 (60S ribosomal protein uL3 RPL3)
- HHF2 (histone H4)
- VAM6 (Vam6p)
- GIS2 (mRNA-binding translational activator GIS2)
- TOM1 (E3 ubiquitin-protein ligase TOM1)
- CRM1 (exportin CRM1)
- TIF5 (translation initiation factor eIF5)
- IMD3 (IMP dehydrogenase IMD3)
- RPN11 (proteasome regulatory particle lid subunit RPN11)
- CEG1 (mRNA guanylyltransferase)
- TRM112 (RNA methylation protein TRM112)
- IMD2 (IMP dehydrogenase IMD2)
- SPB4 (ATP-dependent RNA helicase SPB4)
- SUI2 (translation initiation factor eIF2 subunit alpha)
- RPL16A (60S ribosomal protein uL13 RPL16A)
- CBF5 (pseudouridine synthase CBF5)
- RPL36A (60S ribosomal protein eL36 RPL36A)
- RPS22B (40S ribosomal protein uS8 RPS22B)
- SBP1 (Sbp1p)
- URN1 (Urn1p)
- GTF1 (glutamyl-tRNA(Gln) amidotransferase subunit F)
- RCK1 (putative serine/threonine protein kinase RCK1)
- MIS1 (trifunctional formate-tetrahydrofolate ligase/methenyltetrahydrofolate cyclohydrolase/methylenetetrahydrofolate dehydrogenase MIS1)
- DBP7 (putative ATP-dependent RNA helicase)
- PUF3 (mRNA-binding protein PUF3)
- ALB1 (Alb1p)
- RPL12A (60S ribosomal protein uL11 RPL12A)
- RRP5 (Rrp5p)
- RDN18-1 (18S ribosomal RNA)
- NOP53 (Nop53p)
- MAK21 (RNA-binding ribosome biosynthesis protein MAK21)
- NIP1 (translation initiation factor eIF3 core subunit c)
- TIF35 (translation initiation factor eIF3 core subunit g)
- CDC28 (cyclin-dependent serine/threonine-protein kinase CDC28)
- PHO4 (phosphate-sensing transcription factor PHO4)
- RPS22A (40S ribosomal protein uS8 RPS22A)
- APM4 (Apm4p)
- YKU80 (ATP-dependent DNA helicase YKU80)
- TIF11 (translation initiation complex factor eIF1A)
- CSE4 (centromeric DNA-binding histone H3-like protein CSE4)
- RPL20A (60S ribosomal protein eL20 RPL20A)
- GCD11 (translation initiation factor eIF2 subunit gamma)
- RPS5 (40S ribosomal protein uS7 RPS5)
- MAG1 (DNA-3-methyladenine glycosylase II)
- RPS3 (40S ribosomal protein uS3 RPS3)
- RPL2A (60S ribosomal protein uL2 RPL2A)
- NNT1 (S-adenosylmethionine-dependent methyltransferase)
- BIK1 (Bik1p)
- AIM4 (Aim4p)
- PEX30 (peroxisome biogenesis protein)
